TG(20:3(5Z,8Z,11Z)/20:4(5Z,8Z,11Z,14Z)/o-18:0)
Homo sapiens, Harmonizome dataset HMDB Metabolites of Enzymes

Link: http://www.hmdb.ca/metabolites/HMDB51228
Set type: metabolite
Association: protein-metabolite associations by manual literature curation
Measurement: association by literature curation

Genes (34):
- APOA5 (apolipoprotein A5)
- CEL (carboxyl ester lipase)
- SLC27A1 (solute carrier family 27 member 1)
- APOA1 (apolipoprotein A1)
- LIPE (lipase E, hormone sensitive type)
- APOB (apolipoprotein B)
- PLB1 (phospholipase B1)
- APOE (apolipoprotein E)
- MOGAT1 (monoacylglycerol O-acyltransferase 1)
- MOGAT2 (monoacylglycerol O-acyltransferase 2)
- PNPLA4 (patatin like domain 4, phospholipase and triacylglycerol lipase)
- PNLIP (pancreatic lipase)
- PNPLA3 (patatin like domain 3, 1-acylglycerol-3-phosphate O-acyltransferase)
- LIPG (lipase G, endothelial type)
- MTTP (microsomal triglyceride transfer protein)
- P4HB (prolyl 4-hydroxylase subunit beta)
- DGAT2 (diacylglycerol O-acyltransferase 2)
- APOC3 (apolipoprotein C3)
- PNLIPRP1 (pancreatic lipase related protein 1)
- CPT2 (carnitine palmitoyltransferase 2)
- LPL (lipoprotein lipase)
- CPT1A (carnitine palmitoyltransferase 1A)
- PNLIPRP2 (pancreatic lipase related protein 2 (gene/pseudogene))
- MOGAT3 (monoacylglycerol O-acyltransferase 3)
- LIPF (lipase F, gastric type)
- CD36 (CD36 molecule (CD36 blood group))
- CETP (cholesteryl ester transfer protein)
- CPT1B (carnitine palmitoyltransferase 1B)
- DGAT1 (diacylglycerol O-acyltransferase 1)
- LIPC (lipase C, hepatic type)
- APOA4 (apolipoprotein A4)
- LIPA (lipase A, lysosomal acid type)
- CES1 (carboxylesterase 1)
- MGLL (monoglyceride lipase)
